SLC35A1-CDG
Homo sapiens, Orphanet rare diseases and associated genes

SLC35A1-CDG is an extremely rare form of CDG syndrome characterized clinically in the single reported case by repeated hemorrhagic incidents, including severe pulmonary hemorrhage.

Identifier: ORPHA:238459
Parent terms: is a Disorder of multiple glycosylation; is a Congenital disorder of glycosylation with epilepsy as a major feature; is a Rare syndromic intellectual disability without multiple congenital anomalies/dysmorphic syndrome; is a Congenital disorder of glycosylation with nephropathy as a major feature

Associated genes (1):
- SLC35A1 (solute carrier family 35 member A1): disease-causing germline mutation(s), PMID:20301507
